Human papillomavirus 121 regulatory protein E2 (gene: E2)
Homo sapiens, Enrichr library Virus-Host PPI P-HIPSTer 2020

Set type: human proteins that interact, or are predicted to interact, with a virus or viral protein
Resource: http://phipster.org/

Genes (36):
- APP (amyloid beta precursor protein)
- ARHGEF4 (Rho guanine nucleotide exchange factor 4)
- ATM (ATM serine/threonine kinase)
- BAG3 (BAG cochaperone 3)
- BRCA1 (BRCA1 DNA repair associated)
- BRD4 (bromodomain containing 4)
- BRDT (bromodomain testis associated)
- CD8A (CD8 subunit alpha)
- CDK2 (cyclin dependent kinase 2)
- CSNK2A1 (casein kinase 2 alpha 1)
- CTNNB1 (catenin beta 1)
- DYNLL1 (dynein light chain LC8-type 1)
- ELAVL1 (ELAV like RNA binding protein 1)
- FN1 (fibronectin 1)
- GRB2 (growth factor receptor bound protein 2)
- GSK3B (glycogen synthase kinase 3 beta)
- HSP90AA1 (heat shock protein 90 alpha family class A member 1)
- LILRB1 (leukocyte immunoglobulin like receptor B1)
- LRRK2 (leucine rich repeat kinase 2)
- NPM1 (nucleophosmin 1)
- PFAS (phosphoribosylformylglycinamidine synthase)
- SFN (stratifin)
- SRC (SRC proto-oncogene, non-receptor tyrosine kinase)
- STAT1 (signal transducer and activator of transcription 1)
- STAT3 (signal transducer and activator of transcription 3)
- TARS1 (threonyl-tRNA synthetase 1)
- TRIB3 (tribbles pseudokinase 3)
- VARS1 (valyl-tRNA synthetase 1)
- VCAM1 (vascular cell adhesion molecule 1)
- VCP (valosin containing protein)
- YWHAB (tyrosine 3-monooxygenase/tryptophan 5-monooxygenase activation protein beta)
- YWHAE (tyrosine 3-monooxygenase/tryptophan 5-monooxygenase activation protein epsilon)
- YWHAG (tyrosine 3-monooxygenase/tryptophan 5-monooxygenase activation protein gamma)
- YWHAH (tyrosine 3-monooxygenase/tryptophan 5-monooxygenase activation protein eta)
- YWHAQ (tyrosine 3-monooxygenase/tryptophan 5-monooxygenase activation protein theta)
- YWHAZ (tyrosine 3-monooxygenase/tryptophan 5-monooxygenase activation protein zeta)
